Organism: Mus musculus
Source: Gene Ontology annotations
Aspect: biological process
Evidence codes: IBA biological aspect of ancestor; IEA electronic annotation; ISO sequence orthology; ISS sequence or structural similarity

Genes annotated directly (2):
- Rps3 (ribosomal protein S3): involved in, IEA; ISO
- Fam168a (family with sequence similarity 168, member A): involved in, ISS; IBA; IEA; ISO

GO term: positive regulation of base-excision repair
Any process that activates or increases the frequency, rate or extent of base-excision repair.
Identifier: GO:1905053
Synonyms: positive regulation of BER; up regulation of base-excision repair; up regulation of BER; up-regulation of base-excision repair; up-regulation of BER; upregulation of base-excision repair
Parent terms: is a positive regulation of DNA repair; is a regulation of base-excision repair
Regulates: positively regulates base-excision repair
